Organism: Homo sapiens
Source: ChEA3 tissue library, circulatory
Content: genes co-expressed with the factor in samples of this tissue

Co-expressed genes (300):
CPSF1, DGKZ, ANKRD13B, HSF1, PIGQ, GIT1, SSBP4, FOXK2, REXO1, TRIM47, PIAS4, COL18A1, SIPA1, PRKAR1B, MAP3K11, TOP3B, MTA1, CCNJL, RGS19, ZNF512B, INPP5E, EML3, CDH24, ATXN7L3, REPIN1,
GRK2, MAPK12, MAP4K2, FBXL19, RNPEPL1, MEN1, TOR4A, ZNF579, GAS2L1, AGAP3, TRIM65, PATZ1, ZNF775, NUP62, TRAF7, MED24, ZNF768, HDAC7, PAK4, THEM6, XRCC1, RAB11FIP3, FAAP100, RHPN1, PLCG1,
BCAR1, EPHB2, SLC45A3, TGFB1, KHSRP, ZNF358, SAMD10, PRKD2, PKN3, RNF166, CSNK1E, ZNF282, SPINDOC, ARAP3, CARD10, HOXA4, TAF1C, GNAI2, CSK, LYL1, NADK, PTOV1, DBNDD1, ZNF524, ZDHHC8,
INTS15, PRR14, BAG6, E2F4, FHOD1, RABL6, BBC3, EDC4, ERF, TEPSIN, MICALL1, TUT1, DNAAF5, PLXND1, SHROOM2, RNF208, PRXL2B, RNF44, SF3A2, RBM38, HDAC10, EFNA4, LTB4R2, CADM4, PNPLA6,
SCRIB, NHSL3, FSCN1, SYMPK, ANAPC2, WDR24, LIMD2, PCGF2, HPCAL1, GGA3, ZNF205, CCDC106, HOXB7, SNRNP70, PWWP2B, RGL2, ZFYVE19, NDOR1, SLC12A9, FRAT1, CSNK1G2, CRACD, FBRSL1, BAX, GORASP1,
C20orf96, MEX3D, SLC4A11, LLGL1, ELMO3, NUDT14, ZNF428, ZNF598, FAM43A, ORAI1, RANBP3, SCARF1, FAM171A1, CTXN1, GALE, SLC26A11, HOXA6, ZNF76, PGAP6, FAM171A2, CLCN7, GFER, TMEM259, ARVCF, TRABD,
CASKIN2, CNOT3, HOXB3, PXN, CRIP2, TMEM94, MAPK11, DMTN, ESAM, CNP, GIGYF1, ECE1, RASIP1, SEMA3F, RAC3, TAOK2, JAG2, NBEAL2, HOXB4, SYNGR2, MARCKSL1, CCDC85B, DEAF1, MBOAT7, PNKP,
USP21, TAFAZZIN, ARMC7, PPM1F, PPT2, NRGN, DOCK6, FIZ1, SEMA6B, CTNNBIP1, ETNK2, CDH5, TSPAN14, UBTD1, DBN1, JUP, TAF6L, DCAF15, STRN4, HOXD4, TMEM102, KAT2A, CYTH2, RCC2, PACS2,
HOXA1, ZCCHC3, TBKBP1, PIDD1, ADAT3, SH3GL1, BRICD5, ZMIZ2, RITA1, ATP6AP1, PYGO2, NAA40, HES7, PRRG2, BAHD1, STK25, WSCD1, HNRNPUL1, SHKBP1, RP4-583P15.15, COASY, LRFN3, NINL, FGD1, HSD17B14,
ADAM15, TMEM201, MINK1, H1-10, DUS1L, ZNF710, CHMP6, GTPBP3, TSC2, CMIP, PPP1R35, WDR6, TCEA2, RABEP2, PRR29, HOXB5, SH2D3C, SAMD1, ZNF628, CDK9, PLD2, ZC3H7B, SOX12, FZR1, GRAMD1A,
NOP53, ABHD17A, ZNF341, ABI3, HOXA10, FCSK, OPRL1, GNB3, PLXNB3, TRIM28, FIGNL2, POLRMT, SHC2, TLE2, SLC9A5, DAB2IP, C1QTNF5, CARM1, ZNF653, CHST14, CTB-50L17.10, SMARCB1, ADGRG1, RAI1, MEX3A,
AKAP8L, DNAJC4, SGSM3, VARS2, EFNA3, ZNF74, SENP3, ZNF581, FBXO46, TMEM109, HMG20B, SGSH, SLC29A1, HOXA7, PDGFB, ATXN2L, DUSP8P5, SGSM2, TMEM79, ARHGEF15, CTC-435M10.3, TECPR1, TBC1D13, ZNF444, NELFB

Transcription factor: TCF3 (transcription factor 3)
